# GOBP_MALATE_METABOLIC_PROCESS

Organism: Homo sapiens
Source: MSigDB 2026.2.Hs, GO biological process

malate metabolic process

Members (9):
D2HGDH FH MDH1 MDH1B MDH2 ME1 ME3 SUCLA2 SUCLG1

Exact source: GO:0006108
